Drug targets in DrugBank (Homo sapiens), target genes, then the drug

BACE1: N~3~-(3-PYRIDIN-3-YLBENZYL)PYRIDINE-2,3-DIAMINE
BACE1: N~3~-BENZYLPYRIDINE-2,3-DIAMINE
BACE1: N~3~-[3-(1H-INDOL-6-YL)BENZYL]PYRIDINE-2,3-DIAMINE
BACE1: N~3~-[3-(5-METHOXYPYRIDIN-3-YL)BENZYL]PYRIDINE-2,3-DIAMINE
BACE1: N~3~-[5-(1H-INDOL-6-YL)-2-(PYRIDIN-2-YLMETHOXY)BENZYL]PYRIDINE-2,3-DIAMINE
BACE1: Verubecestat
BAG1, HSPA8: (2R,3R,4S,5R)-2-[6-amino-8-[(3,4-dichlorophenyl)methylamino]purin-9-yl]-5-(hydroxymethyl)oxolane-3,4-diol
BAX, TP53, BCL2: Thymoquinone
BCAT1: N'-(5-CHLOROBENZOFURAN-2-CARBONYL)-2-(TRIFLUOROMETHYL)BENZENESULFONOHYDRAZIDE
BCAT2: N-[O-Phosphono-Pyridoxyl]-Isoleucine
BCAT2: alpha-Ketoisovalerate
BCHE: (1R)-menthyl hexyl phosphonate group
BCHE: (1S)-menthyl hexyl phosphonate group
BCHE: 9-(3-IODOBENZYLAMINO)-1,2,3,4-TETRAHYDROACRIDINE
BCHE: 9-N-Phenylmethylamino-Tacrine
BCHE, ADRB2: Bambuterol
BCHE, HDAC1: Butyric Acid
BCHE: Butyrylthiocholine
BCHE: DODECANESULFONATE ION
BCHE: Diethyl phosphonate
BCHE: Ethyl dihydrogen phosphate
BCHE: Ethyl hydrogen diethylamidophosphate
BCHE: Hexafluronium
BCHE: Meptazinol
BCL2: ABT-737
BCL2: Apoptone
BCL2: Edaravone
BCL2: Lisaftoclax
BCL2: Oblimersen
BCL2: Paclitaxel docosahexaenoic acid
BCL2, MCL1: TW-37
BCL2: Venetoclax
BCL2L1: 4'-FLUORO-1,1'-BIPHENYL-4-CARBOXYLIC ACID
BCL2L1, BCL2: Gossypol
BCL2L1, BCL2, MCL1: Obatoclax
BDKRB2: Anatibant
BDKRB2: Bradykinin
BDKRB2: Fasitibant
BDKRB2, ANPEP: Icatibant
BDKRB2: Labradimil
